Transcription factor: ZNF688 (zinc finger protein 688)
Species: Homo sapiens
Database: ChEA3 tissue library, lymphatic
Content: genes co-expressed with the factor in samples of this tissue

Co-expressed genes (300):
SPATA4, PRRG3, MAFF, ZNG1E, KCNJ2, HIF3A, TNFSF13B, NCALD, LCMT2, NEK8, BTBD9, SLC25A48, SENP5, RGS16, GREM1, MARCHF6, KCNJ15, RP11-694O4.1, AC006509.7, USP8, LRTM1, RP11-154D6.2, CD47, HMGN1P14, MIXL1,
WIPF3, ZNF302, MYOG, RP11-24B13.2, RPS6KA6, CFAP251, MAST4, SHOX, GBP1P1, LIPH, MLLT3, LIN52, GTF2IP13, ST8SIA1, HS3ST1, APOBEC3D, TRIM13, GTF2H5, MARVELD2, CCDC170, KLLN, UBE2N, VLDLR, SLC60A2P1, LYPD4,
NEUROD2, CACNA1A, HSPA4, NTNG1, AC000367.1, RHOXF2B, RP11-113I24.1, NOG, FAM107A, BTBD7P1, BROX, RP11-38O23.4, PLEKHA3, MYADML, HNF4A, VRK3, SINHCAFP3, NABP1, YIPF4, FGF23, SENP7, LRRC4C, B3GNT7, KCNJ3, PAN3,
BTN3A2, CSTF1, TTPAL, AMFR, HTATSF1P1, CTD-2290C23.1, PPM1N, ENPP1, OR7M1P, SCIN, NR6A1, RP11-1109M24.13, LEKR1, CARMIL1, MTCYBP3, RP11-217O12.1, ARIH1, CRB1, SCYL3, CEP43, RP3-497J21.1, ZBTB8OSP1, XCL2, SPINK2, RASGEF1B,
DLX6, RP1-309K20.6, TTLL10, RAB11FIP1, HEPACAM, RPL7AP60, ELAPOR1, SRGAP3, SLITRK2, RPL5P13, RP1-209B5.2, TTC17, RP3-499B10.3, RP11-266L9.4, TSPAN32, AXL, ZBTB8OSP2, RPL23AP46, PPIAP7, PLEKHN1, TRGV9, TBR1, RP11-556O9.4, EEF1DP3, IPCEF1,
IL23R, SLC61A1, CD200R1, LST1, RP11-15B24.5, ARHGAP15, GNGT1, IFITM2, CALHM2, AC107983.4, PRH1, LIF, CEP83, PIGY, RP11-2H8.4, EEF1A1P3, RP3-323K23.3, ZNG1C, TRDC, MTMR8, XCL1, L34079.2, RARG, RBMS2P1, AC107982.4,
TNFSF11, TSPYL4, TUBGCP4, TIMM50, IL1R1, TRGC1, RTKN2, MTND5P2, RPS3AP46, AC002310.13, RP11-624D20.1, RPL31P33, STAC, WBP1LP1, MTND2P8, USP41P, RAB12, IFITM1, CATSPER1, TIAM1, RP11-396M11.1, EMP3, RP11-209A2.1, GMFB, BCAS1,
ZFP36L1, TMEM106B, RPL7P49, RP11-167N4.4, RP5-1163L11.2, FAM120B, RNF168, AHI1, RP3-522P13.1, EMBP1, IL4I1, LMOD3, TTC28, CD300LF, CYP24A1, GAPDHP28, BCDIN3D, B3GAT2, AC006033.22, RPL17P49, RP11-40H20.5, SNRPGP2, CFL1P4, PDE6G, LSM3P4,
AC104978.1, PTGDR, RPL15P3, GIT2, ZNF121, HSP90AB4P, IFNL1, CTD-3074O7.11, RP5-1009N12.1, SMAP1, RPL37AP1, BCAS2P2, TADA1, KRT86, ZNF725P, TBC1D31, IL17RE, ANKDD1B, FXYD5, GALNTL5, EFCAB8, ATP5F1EP2, SCML4, CTC-273B12.7, ZNF81,
EFHC2, RP11-232D9.1, FNTAP2, PIGM, ZC2HC1C, RAPGEF6, TLDC2, TNFRSF4, SF3A3P2, SEC14L1P1, C16orf54, TRBVB, PPP1R9A, TMEM229B, RP11-75A9.3, FAM124A, CTB-75G16.1, GALC, TNFSF14, RP11-420H19.3, AC005336.5, AC021016.7, FARS2, CARD9, CTD-2576D5.3,
LRRFIP1, CTB-70D19.1, RP11-317B3.2, AC010412.1, AC022405.1, CNOT9, FLT3LG, UBTFL11, STK26, RP11-538P18.1, RPS23P8, SPN, YWHAEP7, RP11-76H14.2, TXK, GFOD1, AC055733.1, RP13-228J13.5, COMMD4, MTHFD2P1, KLRF2, PLD6, AC073610.5, CAPN12, ATAD2B,
ZBTB16, RP11-382A20.1, SNAP29, OTUD5, EXPH5, ACTG1P23, NECAP1P2, RP11-190C22.1, AP000350.10, AL513412.1, ALKBH1, RPL23AP22, KB-1396H2.2, LRRC69, RP11-478C6.2, KRT18P31, RP11-972K6.1, LDHAL6CP, TDRKH, KIT, BMP8B, RP11-640B6.1, RP11-627K11.1, RP11-271K11.5, IL27RA
